steatohepatitis
Homo sapiens, Harmonizome dataset GeneRIF Biological Term Annotations

Inflammation of the liver related to lipid accumulation in fatty liver.. Lipid infiltration of the hepatic parenchymal cells resulting in a yellow-colored liver. The abnormal lipid accumulation is usually in the form of TRIGLYCERIDES, either as a single large droplet or multiple small droplets. Fatty liver is caused by an imbalance in the metabolism of FATTY ACIDS. (Experimental Factor Ontology, EFO_0003934)

Set type: biological term
Association: gene-biological term associations from literature-supported statements describing functions of genes
Measurement: association by literature curation

Genes (67):
- BBC3 (BCL2 binding component 3)
- BCL2 (BCL2 apoptosis regulator)
- TNF (tumor necrosis factor)
- XBP1 (X-box binding protein 1)
- RARRES2 (retinoic acid receptor responder 2)
- TGFB1 (transforming growth factor beta 1)
- APOC3 (apolipoprotein C3)
- PEPD (peptidase D)
- MAPK8 (mitogen-activated protein kinase 8)
- NNMT (nicotinamide N-methyltransferase)
- CPB2 (carboxypeptidase B2)
- FAS (Fas cell surface death receptor)
- FOXO1 (forkhead box O1)
- ADIPOR1 (adiponectin receptor 1)
- NFE2L2 (NFE2 like bZIP transcription factor 2)
- IL1RN (interleukin 1 receptor antagonist)
- CRP (C-reactive protein)
- PNPLA3 (patatin like domain 3, 1-acylglycerol-3-phosphate O-acyltransferase)
- HSD11B1 (hydroxysteroid 11-beta dehydrogenase 1)
- MTTP (microsomal triglyceride transfer protein)
- NOTCH1 (notch receptor 1)
- PEMT (phosphatidylethanolamine N-methyltransferase)
- TLR2 (toll like receptor 2)
- MTHFR (methylenetetrahydrofolate reductase)
- AHSG (alpha 2-HS glycoprotein)
- ABHD5 (abhydrolase domain containing 5, lysophosphatidic acid acyltransferase)
- CHUK (component of inhibitor of nuclear factor kappa B kinase complex)
- MMP9 (matrix metallopeptidase 9)
- ESR1 (estrogen receptor 1)
- CEBPA (CCAAT enhancer binding protein alpha)
- H6PD (hexose-6-phosphate dehydrogenase/glucose 1-dehydrogenase)
- MT-ND6 (mitochondrially encoded NADH dehydrogenase 6)
- APOE (apolipoprotein E)
- CXCL8 (C-X-C motif chemokine ligand 8)
- FABP1 (fatty acid binding protein 1)
- CYP2E1 (cytochrome P450 family 2 subfamily E member 1)
- GPT (glutamic--pyruvic transaminase)
- SLC23A1 (solute carrier family 23 member 1)
- INS (insulin)
- AGT (angiotensinogen)
- GOT1 (glutamic-oxaloacetic transaminase 1)
- NR1H4 (nuclear receptor subfamily 1 group H member 4)
- LEP (leptin)
- KRT18 (keratin 18)
- OLR1 (oxidized low density lipoprotein receptor 1)
- HFE (homeostatic iron regulator)
- IL6 (interleukin 6)
- NCAN (neurocan)
- TIMP1 (TIMP metallopeptidase inhibitor 1)
- ICAM1 (intercellular adhesion molecule 1)
- CD36 (CD36 molecule (CD36 blood group))
- SLC23A2 (solute carrier family 23 member 2)
- HGF (hepatocyte growth factor)
- TLR4 (toll like receptor 4)
- GLP1R (glucagon like peptide 1 receptor)
- ADIPOQ (adiponectin, C1Q and collagen domain containing)
- SERPINE1 (serpin family E member 1)
- ELOVL6 (ELOVL fatty acid elongase 6)
- SOD2 (superoxide dismutase 2)
- GCG (glucagon)
- EIF2S1 (eukaryotic translation initiation factor 2 subunit alpha)
- TM6SF2 (transmembrane 6 superfamily member 2)
- IL13RA2 (interleukin 13 receptor subunit alpha 2)
- ADIPOR2 (adiponectin receptor 2)
- MPO (myeloperoxidase)
- IL10 (interleukin 10)
- PPARG (peroxisome proliferator activated receptor gamma)
